Set: Human adenovirus 43 encapsidation protein IVa2 (gene: IVa2)
Species: Homo sapiens
Database: Enrichr library Virus-Host PPI P-HIPSTer 2020
Set type: human proteins that interact, or are predicted to interact, with a virus or viral protein
Resource: http://phipster.org/

Genes (46):
- ABCA10 (ATP binding cassette subfamily A member 10)
- ABCA6 (ATP binding cassette subfamily A member 6)
- ABCA7 (ATP binding cassette subfamily A member 7)
- ABCA9 (ATP binding cassette subfamily A member 9)
- ABCB1 (ATP binding cassette subfamily B member 1)
- ABCB11 (ATP binding cassette subfamily B member 11)
- ABCB4 (ATP binding cassette subfamily B member 4)
- ABCB5 (ATP binding cassette subfamily B member 5)
- ABCB8 (ATP binding cassette subfamily B member 8)
- ABCC1 (ATP binding cassette subfamily C member 1 (ABCC1 blood group))
- ABCC11 (ATP binding cassette subfamily C member 11)
- ABCC12 (ATP binding cassette subfamily C member 12)
- ABCC3 (ATP binding cassette subfamily C member 3)
- ABCC5 (ATP binding cassette subfamily C member 5)
- ABCC6 (ATP binding cassette subfamily C member 6)
- ABCC9 (ATP binding cassette subfamily C member 9)
- ABCE1 (ATP binding cassette subfamily E member 1)
- ABCG8 (ATP binding cassette subfamily G member 8)
- ATM (ATM serine/threonine kinase)
- B2M (beta-2-microglobulin)
- BRCA1 (BRCA1 DNA repair associated)
- CDK2 (cyclin dependent kinase 2)
- CFTR (CF transmembrane conductance regulator)
- CSNK2A1 (casein kinase 2 alpha 1)
- DHX15 (DEAH-box helicase 15)
- ESR1 (estrogen receptor 1)
- EZR (ezrin)
- FN1 (fibronectin 1)
- GRB2 (growth factor receptor bound protein 2)
- GSK3B (glycogen synthase kinase 3 beta)
- LILRB1 (leukocyte immunoglobulin like receptor B1)
- MSN (moesin)
- RAD23B (RAD23 nucleotide excision repair protein B)
- SRC (SRC proto-oncogene, non-receptor tyrosine kinase)
- STAT1 (signal transducer and activator of transcription 1)
- STAT3 (signal transducer and activator of transcription 3)
- SUMO2 (small ubiquitin like modifier 2)
- TAP1 (transporter 1, ATP binding cassette subfamily B member)
- TAP2 (transporter 2, ATP binding cassette subfamily B member)
- TARS1 (threonyl-tRNA synthetase 1)
- TERF2 (telomeric repeat binding factor 2)
- TK1 (thymidine kinase 1)
- TRIB3 (tribbles pseudokinase 3)
- UBC (ubiquitin C)
- UBD (ubiquitin like modifier D)
- VCP (valosin containing protein)
